linsitinib
Homo sapiens, Probes & Drugs

Targets (23):
- MARK3 (microtubule affinity regulating kinase 3): biochemical pActivity 5.5
- AURKB (aurora kinase B): biochemical pActivity 6.2
- NEK4 (NIMA related kinase 4): biochemical pActivity 5.6
- MAP4K5 (mitogen-activated protein kinase kinase kinase kinase 5): biochemical pActivity 6.5
- CDC42BPA (CDC42 binding protein kinase alpha): biochemical pActivity 5.5
- MARK2 (microtubule affinity regulating kinase 2): biochemical pActivity 5.7
- LYN (LYN proto-oncogene, Src family tyrosine kinase): biochemical pActivity 6.2
- RET (ret proto-oncogene): biochemical pActivity 6.5
- INSR (insulin receptor): biochemical pActivity 8.2
- LCK (LCK proto-oncogene, Src family tyrosine kinase): biochemical pActivity 6.1
- MAPK9 (mitogen-activated protein kinase 9): biochemical pActivity 5.7
- MAP4K2 (mitogen-activated protein kinase kinase kinase kinase 2): biochemical pActivity 6.1
- FGFR1 (fibroblast growth factor receptor 1): biochemical pActivity 5.3
- BLK (BLK proto-oncogene, Src family tyrosine kinase): biochemical pActivity 6.5
- KDR (kinase insert domain receptor): biochemical pActivity 5.9
- ERBB4 (erb-b2 receptor tyrosine kinase 4): biochemical pActivity 6.3
- FECH (ferrochelatase): biochemical pActivity 5.66
- ROCK1 (Rho associated coiled-coil containing protein kinase 1): biochemical pActivity 6.2
- FRK (fyn related Src family tyrosine kinase): biochemical pActivity 6.0
- ROCK2 (Rho associated coiled-coil containing protein kinase 2): biochemical pActivity 5.7
- FLT4 (fms related receptor tyrosine kinase 4): biochemical pActivity 7.0
- IGF1R (insulin like growth factor 1 receptor): biochemical pActivity 7.38
- NEK2 (NIMA related kinase 2): biochemical pActivity 5.7
